# THYROID CANCER CELL

Organism: Homo sapiens
Source: Enrichr library TISSUES Curated 2025
Set type: genes or proteins expressed in a tissue or cell type
Resource: https://tissues.jensenlab.org/Search

Genes (16):
MBOAT4, MYCBP2, RREB1, ABCA3, CCDC6, TCIM, CACNA1H, NCOA4, NAA15, GHRL, SNRPB, ASCL1, RET, NAA10, GFRA1, CALCA
